Organism: Macaca mulatta
Source: Gene Ontology annotations
Aspect: biological process
Evidence codes: IEA electronic annotation

Genes annotated directly: involved in, IEA (5):
UPP1, UCK2, UCK1, UCKL1, CDA

GO term: UMP salvage
Any process which produces UMP, uridine monophosphate, from derivatives of it (e.g. cytidine, uridine, cytosine) without de novo synthesis.
Identifier: GO:0044206
Synonyms: UMP biosynthesis via nucleoside salvage pathway; UMP biosynthetic process via nucleoside salvage pathway
Parent terms: is a UMP biosynthetic process; is a pyrimidine ribonucleotide salvage
